Organism: Homo sapiens
Source: Probes & Drugs

Targets (16):
- ADRA1A (adrenoceptor alpha 1A): biochemical pActivity 5.09
- CHRM3 (cholinergic receptor muscarinic 3): biochemical pActivity 4.8
- GRIN1 (glutamate ionotropic receptor NMDA type subunit 1): antagonist
- GRIN2A (glutamate ionotropic receptor NMDA type subunit 2A): antagonist
- GRIN2B (glutamate ionotropic receptor NMDA type subunit 2B): antagonist
- GRIN2C (glutamate ionotropic receptor NMDA type subunit 2C): antagonist
- GRIN2D (glutamate ionotropic receptor NMDA type subunit 2D): antagonist
- GRIN3A (glutamate ionotropic receptor NMDA type subunit 3A): antagonist
- GRIN3B (glutamate ionotropic receptor NMDA type subunit 3B): antagonist
- HRH2 (histamine receptor H2): biochemical pActivity 5.3
- HTR2A (5-hydroxytryptamine receptor 2A): biochemical pActivity 5.27
- KCNH2 (potassium voltage-gated channel subfamily H member 2): biochemical pActivity 5.76
- MRGPRX2 (MAS related GPR family member X2): biochemical pActivity 4.66
- OPRD1 (opioid receptor delta 1): agonist; biochemical pActivity 4.96
- OPRK1 (opioid receptor kappa 1): antagonist; biochemical pActivity 6.09
- OPRM1 (opioid receptor mu 1): agonist; biochemical pActivity 6.46; drug target

Compound: dextropropoxyphene
